Organism: Homo sapiens
Source: Harmonizome dataset GeneRIF Biological Term Annotations
Set type: biological term
Association: gene-biological term associations from literature-supported statements describing functions of genes
Measurement: association by literature curation

Genes (70):
- ABCB1 (ATP binding cassette subfamily B member 1)
- ABCC4 (ATP binding cassette subfamily C member 4 (PEL blood group))
- ACAD11 (acyl-CoA dehydrogenase family member 11)
- AKT1 (AKT serine/threonine kinase 1)
- APOM (apolipoprotein M)
- APP (amyloid beta precursor protein)
- BMP7 (bone morphogenetic protein 7)
- CA9 (carbonic anhydrase 9)
- CACNA1H (calcium voltage-gated channel subunit alpha1 H)
- CALCA (calcitonin related polypeptide alpha)
- CBS (cystathionine beta-synthase)
- CCND1 (cyclin D1)
- CDKN1A (cyclin dependent kinase inhibitor 1A)
- CDKN2A (cyclin dependent kinase inhibitor 2A)
- CRP (C-reactive protein)
- CXCL8 (C-X-C motif chemokine ligand 8)
- CYP11B2 (cytochrome P450 family 11 subfamily B member 2)
- CYP2E1 (cytochrome P450 family 2 subfamily E member 1)
- DMTN (dematin actin binding protein)
- DRD2 (dopamine receptor D2)
- E2F3 (E2F transcription factor 3)
- EGFR (epidermal growth factor receptor)
- EIF2AK3 (eukaryotic translation initiation factor 2 alpha kinase 3)
- GATC (glutamyl-tRNA amidotransferase subunit C)
- H2AX (H2A.X variant histone)
- HAMP (hepcidin antimicrobial peptide)
- HFE (homeostatic iron regulator)
- HIF1A (hypoxia inducible factor 1 subunit alpha)
- HMGCR (3-hydroxy-3-methylglutaryl-CoA reductase)
- HMOX1 (heme oxygenase 1)
- HMOX2 (heme oxygenase 2)
- ICAM1 (intercellular adhesion molecule 1)
- IDH1 (isocitrate dehydrogenase (NADP(+)) 1)
- IDO1 (indoleamine 2,3-dioxygenase 1)
- IRF3 (interferon regulatory factor 3)
- KCNMA1 (potassium calcium-activated channel subfamily M alpha 1)
- MAPK1 (mitogen-activated protein kinase 1)
- MAPK3 (mitogen-activated protein kinase 3)
- MBP (myelin basic protein)
- MIR23A (microRNA 23a)
- MMP1 (matrix metallopeptidase 1)
- MPO (myeloperoxidase)
- MYC (MYC proto-oncogene, bHLH transcription factor)
- NFKB1 (nuclear factor kappa B subunit 1)
- NOS2 (nitric oxide synthase 2)
- NOX4 (NADPH oxidase 4)
- NPPB (natriuretic peptide B)
- PCNA (proliferating cell nuclear antigen)
- PHGDH (phosphoglycerate dehydrogenase)
- PPARG (peroxisome proliferator activated receptor gamma)
- PRKN (parkin RBR E3 ubiquitin protein ligase)
- PTX3 (pentraxin 3)
- RELA (RELA proto-oncogene, NF-kB subunit)
- RHBG (Rh family B glycoprotein)
- RHCG (Rh family C glycoprotein)
- SELE (selectin E)
- SLC25A4 (solute carrier family 25 member 4)
- SLC25A5 (solute carrier family 25 member 5)
- SLC25A6 (solute carrier family 25 member 6)
- SMAD2 (SMAD family member 2)
- SMURF2 (SMAD specific E3 ubiquitin protein ligase 2)
- TGFB1 (transforming growth factor beta 1)
- TGFBR2 (transforming growth factor beta receptor 2)
- TNF (tumor necrosis factor)
- TP53 (tumor protein p53)
- TPH2 (tryptophan hydroxylase 2)
- TRPA1 (transient receptor potential cation channel subfamily A member 1)
- TXN (thioredoxin)
- VCAM1 (vascular cell adhesion molecule 1)
- VEGFA (vascular endothelial growth factor A)

Gene set: carbon
